Organism: Mus musculus
Source: miEAA, miRTarBase mature

microRNAs (7):
mmu-miR-1905 mmu-miR-199a-5p mmu-miR-129-1-3p mmu-miR-3085-3p mmu-miR-3064-5p mmu-miR-129-2-3p mmu-miR-3572-3p

microRNA set: Pdxdc1
